# stress-activated protein kinase signaling cascade

Organism: Mus musculus
Source: miEAA, miRPathDB GO Biological process mature

microRNAs (6):
- mmu-miR-466b-5p
- mmu-miR-466o-5p
- mmu-miR-142a-5p
- mmu-miR-1306-5p
- mmu-miR-466c-5p
- mmu-miR-33-5p
